Disease: 46,XY sex reversal 3
Species: Homo sapiens
Database: Rat Genome Database disease ontology annotations
Description: A 46 XY sex reversal characterized by an XY karyotype, phenotypically female genitalia and failure to develop secondary sexual characteristics at puberty including menstruation that has material basis in heterozygous mutation in the NR5A1 gene on chromosome 9q33.3.
Identifier: DOID:0111772
Synonyms: 46,XY Gonadal Dysgenesis, Complete or Partial, With or Without Adrenal Failure; 46,XY Sex Reversal, Partial or Complete, NR5A1-Related; DISORDER OF SEX DEVELOPMENT, 46,XY, NR5A1-RELATED; SRXY3; XY sex reversal, with or without adrenal failure
Parent terms: is a autosomal dominant disease; is a 46,XY complete gonadal dysgenesis
Evidence codes: IAGP association of genotype and phenotype

Genes annotated directly (4):
- GATA4 (GATA binding protein 4): IAGP from ClinVar PMID:18672102; IAGP from ClinVar PMID:25741868
- NR5A1 (nuclear receptor subfamily 5 group A member 1): IAGP from ClinVar; IAGP from OMIM; IAGP from ClinVar PMID:10369247; 13 more
- ZFPM2 (zinc finger protein, FOG family member 2): IAGP from ClinVar PMID:17568391; IAGP from ClinVar PMID:25741868
- ZFPM2-AS1 (ZFPM2 antisense RNA 1): IAGP from ClinVar PMID:17568391
